Transcription factor: Duxbl1 (double homeobox B-like 1)
Species: Mus musculus
Database: DoRothEA
Confidence scale: A (highest, curated) to E (lowest, predicted from motifs or co-expression)

Confidence C, positive mode of regulation (40):
- Adamts9 (ADAM metallopeptidase with thrombospondin type 1 motif 9)
- Ano4 (anoctamin 4)
- Atf7ip (activating transcription factor 7 interacting protein)
- Auts2 (autism susceptibility candidate 2)
- Ccdc171 (coiled-coil domain containing 171)
- Cd200r1 (CD200 receptor 1)
- Cd200r2 (Cd200 receptor 2)
- Cd200r3 (CD200 receptor 3)
- Cd200r4 (CD200 receptor 4)
- Cep290 (centrosomal protein 290)
- Cpeb3 (cytoplasmic polyadenylation element binding protein 3)
- Cxcl13 (C-X-C motif chemokine ligand 13)
- Dmd (dystrophin, muscular dystrophy)
- Eml5 (echinoderm microtubule associated protein like 5)
- Esrrg (estrogen-related receptor gamma)
- Exoc4 (exocyst complex component 4)
- Fbxl5 (F-box and leucine-rich repeat protein 5)
- Filip1l (filamin A interacting protein 1-like)
- Gtf2f1 (general transcription factor IIF, polypeptide 1)
- Ift81 (intraflagellar transport 81)
- Nnt (nicotinamide nucleotide transhydrogenase)
- Nrde2 (nrde-2 necessary for RNA interference, domain containing)
- Nup54 (nucleoporin 54)
- Palmd (palmdelphin)
- Pms1 (PMS1 homolog 1, mismatch repair system component)
- Prkch (protein kinase C, eta)
- Psen1 (presenilin 1)
- Rai14 (retinoic acid induced 14)
- Rbbp6 (retinoblastoma binding protein 6, ubiquitin ligase)
- Rhobtb3 (Rho-related BTB domain containing 3)
- Slc14a2 (solute carrier family 14 (urea transporter), member 2)
- Slc2a2 (solute carrier family 2 (facilitated glucose transporter), member 2)
- Stim2 (stromal interaction molecule 2)
- Sybu (syntabulin (syntaxin-interacting))
- Tapt1 (transmembrane anterior posterior transformation 1)
- Tmem131l (transmembrane 131 like)
- Tmtc1 (transmembrane and tetratricopeptide repeat containing 1)
- Usp3 (ubiquitin specific peptidase 3)
- Xirp2 (xin actin-binding repeat containing 2)
- Zeb2 (zinc finger E-box binding homeobox 2)
